GO term: cellular response to glucose starvation
Species: Rattus norvegicus
Database: Gene Ontology annotations
Description: Any process that results in a change in state or activity of a cell (in terms of movement, secretion, enzyme production, gene expression, etc.) as a result of deprivation of glucose.
Identifier: GO:0042149
Parent terms: is a cellular response to starvation
Aspect: biological process
Evidence codes: IBA biological aspect of ancestor; IDA direct assay; IEA electronic annotation; IEP expression pattern; IMP mutant phenotype; ISO sequence orthology; ISS sequence or structural similarity

Genes annotated directly (16):
- Asns (asparagine synthetase (glutamine-hydrolyzing)): involved in, IEP PMID:10085239; ISO
- Bcl2 (BCL2, apoptosis regulator): acts upstream of or within, ISO
- Fxn (frataxin): involved in, IEP PMID:21863062
- Gck (glucokinase): involved in, IMP PMID:18292346
- Higd1a (HIG1 hypoxia inducible domain family, member 1A): acts upstream of or within, ISO
- Nuak2 (NUAK family kinase 2): involved in, IDA PMID:15893879; IBA; ISO
- Pick1 (protein interacting with PRKCA 1): involved in, IMP PMID:23843614
- Prkaa1 (protein kinase AMP-activated catalytic subunit alpha 1): involved in, ISS; IBA; IEA; ISO
- Prkaa2 (protein kinase AMP-activated catalytic subunit alpha 2): involved in, ISS; IBA; ISO
- Prkcd (protein kinase C, delta): involved in, IEP PMID:17728702
- Slc2a1 (solute carrier family 2 member 1): acts upstream of or within, ISO
- Slc3a2 (solute carrier family 3 member 2): involved in, IEP PMID:22185814
- Slc7a5 (solute carrier family 7 member 5): involved in, IEP PMID:22185814
- Tp53 (tumor protein p53): acts upstream of or within, ISO | involved in, ISO
- Upp1 (uridine phosphorylase 1): involved in, IEP PMID:18457515
- Vldlr (very low density lipoprotein receptor): involved in, IEP PMID:18262491

Genes annotated directly: involved in, ISS; ISO (6):
Kat5, Sirt1, Stk11, Axin1, Bhlha15, Xbp1

Genes annotated directly: involved in, ISS; IEA; ISO (5):
- Atg14 (autophagy related 14)
- Becn1 (beclin 1)
- Pik3c3 (phosphatidylinositol 3-kinase, catalytic subunit type 3)
- Pik3r4 (phosphoinositide-3-kinase, regulatory subunit 4)
- Psenen (presenilin enhancer gamma secretase subunit)

Genes annotated directly: involved in, ISO (16):
Chka, Hnrnpa1, Hspa5, Itfg2, Kics2, Kptn, Mtmr3, Mybbp1a, Plin2, Plin3, Pmaip1, Rrp8, Sesn3, Sh3glb1, Suv39h1, Ywhaz

Genes annotated directly: involved in, IEA; ISO (11):
- Atf4 (activating transcription factor 4)
- Eif2ak3 (eukaryotic translation initiation factor 2 alpha kinase 3)
- Foxo3 (forkhead box O3)
- Nfe2l2 (NFE2 like bZIP transcription factor 2)
- Sesn1 (sestrin 1)
- Sesn2 (sestrin 2)
- Szt2 (SZT2 subunit of KICSTOR complex)
- Tbl2 (transducin (beta)-like 2)
- Tulp3 (TUB like protein 3)
- Ywhag (tyrosine 3-monooxygenase/tryptophan 5-monooxygenase activation protein, gamma)
- Zc3h12a (zinc finger CCCH type containing 12A)

Genes annotated directly: involved in, IBA (8):
LOC100911229 LOC134479845 Prkag1 Prkag2 Prkag3 Smok Smokwl3 Smokwl5
